# PMC8080337-12920 2021 966 MOESM1 ESM.docx-1-IR-DEGs INSR

Organism: Homo sapiens
Source: Enrichr library Rummagene kinases
Set type: gene sets mined from supplementary tables of open-access papers
Resource: https://rummagene.com/

Genes (56):
AZGP1, BACH2, BMP2, BMP3, BMP4, BST2, CARD11, CCL11, CCL13, CCL2, CCL20, CCL8, CCRL2, CD1D, CD86, CD8A, CNTFR, DEFA5, EREG, GHR, HLA-DOA, HSPA1A, IFITM1, IFITM3, IL16,
IL1RN, IL23A, INPP5D, LEPR, LIFR, MAPT, MET, NFATC1, NR1H4, NR3C1, NR3C2, PDGFD, PDGFRA, PGC, PI15, PIK3R5, PTGFR, RARB, RASGRP3, RBP1, RORC, S100A11, S1PR1, SCG2, SDC2,
SERPIND1, SLC22A17, SLIT2, SST, TRPC4AP, VIM

Study: PMC8080337
